# mmu-miR-202-3p

Organism: Mus musculus
Source: Enrichr library TargetScan microRNA 2017
Set type: predicted targets of a microRNA
Resource: http://www.targetscan.org/

Genes (1664):
A1cf Aadacl4 Aak1 Aars2 Aass Abcc5 Abhd12 Abhd13 Abhd14b Abhd17c Abi1 Abl2 Abr Acsl6 Acta1 Actr2 Acvr1c Acvr2a Acvr2b Adam11 Adam22 Adam8 Adamts14 Adamts15 Adamts3
Adamts6 Adamts8 Adamts9 Adcy9 Adgra1 Adgrl1 ADH1B Adh4 Adipor2 Adra2b Adrb1 Adrb2 Adrb3 Aen Afap1 Agbl4 Ager Agmat Ago1 Ago3 Ago4 Agpat3 Agtr1a Agxt2 Ahctf1
Ahr Akain1 Akap11 Akap13 Akap8 Akt3 Aldh1a3 Als2 Amer3 Ammecr1l Amot Anapc13 Anapc15 Angptl1 Angptl2 Ankfy1 Ankrd28 Ankrd33b Ankrd34a Ankrd34c Ankrd42 Ankrd49 Ankrd52 Ankrd6 Ano5
Ano6 Ano7 Ap1g1 Ap3m1 Ap3m2 Ap3s2 Apbb3 Hap1 Aplp2 Apobec2 Apold1 Apool Appbp2 Aqp2 Aqp4 Arel1 Arfgef2 Arhgap1 Arhgap19 Arhgap28 Arhgap32 Arhgap40 Arhgef12 Arhgef38 Arid3a
Arid3b Arid4a Ark2c Arl10 Arl5a Arl6ip5 Armc8 Arnt2 Arpp19 Arrdc4 Arsi Arsj Arv1 Asah1 Asap1 Asap2 Asb12 Asb8 Ascc1 Asnsd1 Asph Aste1 Atad3a Tat Atf7
Atf7ip2 Atg14 Atg16l1 Atg2b Atg4b Atl2 Atosb Atp11a Atp13a3 Atp2a2 Atp2b4 Atp6v0a1 Atp7b Atpaf1 Atxn1 Atxn7l2 Atxn7l3 Atxn7l3b Awat2 B3gat1 B3gnt2 B3gnt5 B3gnt7 Bach1 Bag5
Bahd1 Baiap2 Baiap3 Banf2 Batf Bbof1 Bbx Bcap29 Bcat1 Bcl2l1 Bcl7a Bdh2 Begain Bend4 Best2 BEX5 Bik Bltp3a Bnc2 Boll Bpnt2 Brd3 Brms1 Brpf3 Brwd1
Bsn Btbd3 Btg1 Btg2 Btla Bud23 Bysl C11ORF57 C11ORF87 C14ORF177 C14ORF28 C15ORF38-AP3S2 C15ORF39 C15ORF52 C16ORF52 C16ORF72 C17ORF102 C1galt1 C1ORF115 C1ORF21 C1ORF226 C2 C20ORF194 C2cd2 C2ORF72
C3ar1 C3CER1 C5ORF51 C5ORF63 C5ORF64 C6ORF120 C6ORF89 C7ORF73 C8ORF58 C8ORF86 C9ORF47 Ca12 Cab39l Cabp2 Cacna1d Cacna1e Cacnb1 Cacng4 Cadm1 Cald1 Calm1 Calml4 Caln1 Calu Cand1
Cap2 Capn15 Capn6 Caskin1 Casp3 Casp7 Castor2 Cat Cbl Cbx5 Cc2d1a Ccdc14 Ccdc141 Ccdc174 Ccdc25 Ccdc71l Ccdc81 Ccdc89 Ccer1 Ccl22 Ccnd1 Ccnd2 Ccnf Ccnj Ccr7
Ccsap Ccser2 Cd160 Cd164 Cd200 Cd200r1 Cd226 Cd274 Cd276 Cd28 Cd34 Cd93 Cdc34 Cdc50a Cdh13 Cdk14 Cdk6 Cdkl2 Cdpf1 Cdr2l Cds1 Cdv3 Cdyl Cebpd Celf1
Celf5 Cemip2 Cep164 Cep55 Cep57 Cep63 Cep85l Cers3 Cert1 Cfap69 Cfap73 Cggbp1 Cgn Chd7 Chd9 Chdh Chic1 Chml Chn2 Chrna4 Chst10 Chst3 Chsy3 Ciao2a Cilk1
Cimap3 Clcn5 Cldn1 Cldn12 Cldn19 Cldn23 Clec16a Clmp Cmtm4 Cnksr3 Cnot11 Cnot2 Cnot6l Cnst Cntn2 Cntrl Coil Col10a1 Col11a1 Col15a1 Col19a1 Col1a2 Col23a1 Col3a1 Col4a1
Col4a2 Col4a5 Col5a2 Col5a3 Col6a6 Col9a1 Col9a3 Coro2a Cpa4 Cpeb1 Cpeb2 Cpeb3 Cpeb4 Cped1 Cplx3 Cptp Crb2 Crb3 Creb1 Crem Crtam Crtap Csf2rb Csmd1 Csnk1g1
Csrnp2 Csrnp3 Ctdspl2 Ctsb Ctsh Ctso Cux1 Cx3cr1 Cxcr1 Cxcr2 Cyb561d1 Cyb5rl Cyp19a1 Ahrr Cyp20a1 Cyth3 D630045J12Rik Dagla Dbt Dclre1c Dcph1 Dcun1d2 Dcun1d3 Dcun1d4 Ddb1
Ddi2 Ddit4l Ddost Ddx10 Ddx19a Ddx19b Ddx60 Dennd1a Dennd1c Dennd3 Dennd4c Dennd5b Dennd6b Desi1 Dgcr2 Dgki Diaph3 Dicer1 Dido1 Dip2b Dip2c Dkk3 Dlc1 Dlgap4 Dmd
Dmp1 Dmrtc2 Dmxl2 Dna2 Dnaja4 Dnajb11 Dnajb12 Dnajb9 Dnajc1 Dnajc18 Dnajc27 Dnase1l2 Dock9 Dok6 Dot1l Dpagt1 Dpp3 Dpy19l2 Dpysl3 Drc4 Dsn1 Dst Dtwd2 Dtx2 Dtx4
Dusp1 Dusp16 Dusp3 Dusp4 Dusp7 Dusp9 Dvl3 Dydc2 Dync1i2 Dynlt3 Dyrk2 Dzip1 E2f3 E2f6 E2f7 Edem3 Edn1 Eef2k Efemp2 Efhd2 Efnb3 Egln2 Egr3 Ehhadh Eif4ebp1
Elac1 Elavl1 Elavl3 Elmod1 Eloc Elovl7 Emb Enah Enc1 Entpd7 Entrep2 Eogt Hlf Epb41 Epb41l1 Epb41l5 Epg5 Epha3 Epha4 Epha5 Epha7 Epha8 Eppin Eps15 Eps8l3
Ercc4 Ercc6 Ercc6l2 Ereg Erlin2 Ermap Ero1a Erp44 Esrrg Etnk1 Etv1 Etv3 Etv6 Exoc5 Exoc7 Exoc8 Ext2 Eya3 Fahd1 Fam131b Fam135a Fam227b Fam43a Far2 Farp1
Fasl Fas Fat4 Faxc Fbn1 Fbxl12 Fbxl19 Fbxo30 Fbxw4 Fev Fgd4 Fgd6 Fgf11 Fgf14 Fgf15 Fgf2 Fgf5 Fgfbp1 Fhip2b Fign Fignl2 Fkbp5 Fktn Flad1 Flrt2
Flt1 Flywch1 Fmn2 Fndc3a Fndc3b Fndc5 Fnip1 Foxl1 Foxn3 Foxp2 Fras1 Frem2 Frk Frmd4b Frs2 Fundc2 Fut9 Fxyd3 Fzd3 Fzd4 G6pc2 Gab2 GAB4 Gabbr2 Gabpa
Gabra4 Gabra6 Gabrb2 Gabrd Gabrg2 Gad1 Gadl1 Galc Gale Galk2 Galnt1 Galnt12 Galnt2 Galp Gan Gas7 Gask1a Gatm Gcfc2 Gcnt1 Gcnt3 Gcnt4 Gcsam Gdap2 Rgs16
Gdf11 Gdf6 Gdpd1 Gen1 Gfod1 Ggps1 Ghr Gigyf1 Gipc1 Gipc2 Gja5 Gk Gk5 Gls Gng2 Gnpda1 Gnptab Gns Golga4 Golga7b Golph3 Golph3l Golt1b Gpat4 Gpatch3
Gpcpd1 Gpd2 Gpr137c Gpr156 Gpr174 Gpr26 Gpr55 Gprin3 Gps1 Gpx7 Gramd1c Gramd2b Grb10 Grhl2 Grid2ip Grik2 Grik5 Grin3a Gspt1 Gtf2i Gtf3c2 Gtpbp2 Gucd1 Gulp1 Gusb
Gxylt1 H2ax H6pd Hand1 Hand2 Has2 Hba-a1 Hcfc1 Hcfc2 Hdac6 Hdlbp Hdx Hectd2 Hecw1 Helz Hey2 Hic2 Hif1an Hif3a Hipk2 Hk2 HLA-DOB Hmg20a Hmga2 Hmgcll1
Hmgcs1 Hnrnpc Hnrnpdl Hook3 Hoxa9 Hpgd Hrh3 Hsd11b1 Hsd17b2 Htr4 Iars1 Iba57 Ica1l Idh2 Ifna2 IFNA21 Ifna4 Ifnar1 Igdcc3 Igdcc4 Igf1 Igf1r Igf2 Igf2bp1 Igf2bp2
Igf2bp3 Igf2r Igfbp4 Iglon5 Igsf1 Ikzf2 Ikzf4 Il10 Il12a Il12b Il12rb2 Il13 Il17ra Il17rd Il1a Il1r1 Il20rb Il23r Il36rn Il4ra Il6 Il6ra Ildr2 Impg2 Ino80d
Inpp5a Insr Ints2 Ip6k2 Ipo11 Ipo5 Ipo9 Iqcb1 Iqcj Irf4 Irs1 Irs2 Isca2 Itga2 Itsn1 Itsn2 Jpt1 Kash5 Kat6a Katnal1 Kbtbd11 Kbtbd8 Kcmf1 Kcna1 Kcna6
Kcnab1 Kcnab2 Kcnc2 Kcnc4 Kcnj10 Kcnj12 Kcnk10 Kcnk5 Kcnma1 Kcnn3 Kcnq4 Kcnv1 Kctd17 Kctd20 Kctd21 Kctd7 Kdelr3 Kdm3a Kdm5a Khk Khnyn KIAA0040 KIAA0754 KIAA0930 KIAA1147
KIAA1551 KIAA1755 Kif14 Kif1b Kif20b Kif21b Kif24 Kif2a Kif7 Kirrel3 Klf12 Klf5 Klhdc3 Klhdc7a Klhdc8b Klhl15 Klhl24 Klhl3 Klhl31 Klhl4 Klhl6 Klkb1 Kmt2d Kpna1 Kpna4
Kpna6 Krtap12-1 KRTAP4-12 Krtap4-6 Kyat3 Lalba Lama1 Lamp2 Lancl2 Lasp1 Lbh Lbr Lck Lcor Ldlr Leprot Leprotl1 Letm1 Lifr Limd1 Lims1 Lin28a Lin28b Lin52 LINC00598
LINC01588 Lingo1 Liph Lipt2 Lmln Lmod1 Lnpk Loxl3 Loxl4 Lpgat1 Lpp Lratd2 Lrch1 Lrfn4 Lrig1 Lrig2 Lrig3 Lrit3 Lrp11 Lrp12 Lrp2bp Lrp6 Lrrc15 Lrrc41 Lrrc59
Lrrfip1 Lrrn3 Lrtm2 Lsamp Lsm11 Lsmem1 Ltn1 Luc7l3 Lynx1 Lysmd3 Lyzl4 Macc1 Macrod2 Mageb6-ps Man1a2 Maneal Map1b Map3k1 Map3k13 Map3k2 Map3k3 Gck Map4k3 Map4k4 Mapk1
Mapk6 Mapk9 Mapt Marchf3 Marchf9 Mars2 Masp1 Matcap1 Mbd2 Mbnl3 Mbtd1 Mbtps2 Mcph1 Mctp2 Mcts1 Mdm4 Mecp2 Med13 Med13l Med6 Mef2c Megf10 Meis2 Mest Mettl23
Mex3a Mfap3l Mfsd8 Mga Mgll Mia2 Mia3 Mical3 Mier2 Mkln1 Mlh3 Mllt10 Mmd Mmgt1 Mmp11 Mms22l Mnt Mob3c Mob4 Mon2 Pfn2 Mpp7 Mrgprx2 Mrpl19 Mrtfa
Msr1 Msra mt-Tp Mtdh Mtf1 Mtmr12 Mtmr6 Mtor Mtpn Mtr Muc15 Mvb12b Mxd1 Mxd4 Mycbp Mycl Mycn Myo5a Myom1 Myrip N4bp1 Naa15 Naa30 Naa40 Nab1
Nabp1 Nacc1 Naip1 Nanos1 Nap1l1 Nars2 Ncald Ncor1 Ndrg2 Ndst2 Ndst3 Nedd4l Nefm Nek3 Nek7 Nek9 Nell2 Neo1 Nf2 Nfxl1 Nfyb Ngf Nhlrc2 Nhlrc3 Nid2
Nin Nipa2 Nipal4 Nipsnap1 Nipsnap3a Nkiras2 Nlrc5 Nmt2 Nod2 Arc Notch2 Npc1 Npepl1 Nphp3 Nphp4 Cnp Nptx1 Nptxr Nr2c2 Nras Nrg1 Nrk Nrtn Nsa2 Nsd3
Nt5e Ntn1 Ntrk2 Numbl Nup210 Nup50 Nxpe3 Nynrin Obscn Ocln Ocrl Ogfr Oit3 Olfm4 Olr1 Onecut2 Opa3 Or5b12 Orc4 Osmr Ostf1 Otud3 Ovgp1 P2rx1 P4ha2
Pabpc4l Pacs2 Pald1 Pank1 Panx2 Pag1 Pappa Parm1 Parp8 Parva Patl1 Patz1 Pax3 Pbx1 Pbx2 Pbx3 Pcdh18 Pcdh19 Pcdh20 Pcdh7 Pcgf3 Pcyox1l Pdcd2 Pdcd5 Pde10a Pde12
Pde5a Pdk3 Pdlim7 Pdpk1 Pdpr Pdxk Pdxp Peak1 Peg10 Peli3 Penk Pfkfb2 Pgap1 Pgap3 Pgm2l1 Pgrmc1 Phactr2 Phc2 Phf20l1 Phtf2 Phyhip Pigr Pih1d2 Pik3ap1 Pik3ip1
Pkd1l2 Pkn2 Pkp1 Pla1a Pla2g2f Pla2g3 Pla2g4c Pla2g4d Plac8l1 Plcb4 Plce1 Plcxd3 Plekha8 Plekhb2 Plekhg6 Plekhg7-ps1 Plekhh1 Plekho1 Plpp1 Plpp5 Plxna4 Plxnc1 Plxnd1 Pmaip1 Pmp2
Pnp Pnpo Pnpt1 Poglut1 Pogz Pold3 Polh Pom121 POM121C Pon1 Pou2f1 Pou2f2 Ppara Ppargc1a Ppargc1b Ppil2 Ppm1f Ppme1 Ppp1r15b Ppp1r16b Ppp1r18 Ppp1r2 Ppp1r3c Ppp3ca Ppt2
Pptc7 Prdm1 Prdm10 Prickle1 Prkaa2 Rax Prmt6 Proc Prom2 Prpf38b Prr14l Prr18 PRR23B Prr27 Prr5l Prrc2c Prrx1 Prss23 Cap1 Prtg Psd3 Psors1c2 Pstk Pstpip1 Ptafr
Ptar1 Pten Ptk7 Ptp4a3 Ptprb Ptprd Ptprh Ptpru Purb Purg Pwwp3b Pxdn Pmp22 Pygo2 Qars1 Rab11fip1 Rab11fip2 Rab11fip5 Rab3b Rab3gap2 Rab5b Rab8b Rabl3 Rad23b Rad51d
Ralgapb Ralgps1 Ranbp10 Ranbp2 Rapgef1 Rasgrp1 Rassf6 Rassf7 Rassf8 Raver2 Rb1 Rbfox1 Rbfox2 Rbm12 Rbm14 Rbm33 Rbm38 Rbms1 Rbms2 Rcn1 Rcl1 Rdh12 Rdx Rec8 Reep5
Rflnb Rftn2 Rgs11 Rgs6 Rhbdd1 Rhbdd2 Rhbdl3 Rhoh Rhoq Rictor Rimkla Rims3 Riok2 Rmdn1 Rmi2 Rnd2 Rnf13 Rnf135 Rnf139 Rnf141 Rnf144a Rnf170 Rnf187 Rnf213 Rnf217
Rnf222 Rnf24 Rnf38 Rnf44 Rnf8 Rock1 Rorc Rpgrip1l Rps6ka6 Rps6kl1 Rragd Rras Rrm2 Rtkn2 Rtl3 Rtl5 Rtl9 Rtn3 Rtp1 Rufy2 Runx3 Samd12 Samtor Saxo2 Sbk1
Cd36 Scn11a Scn3b Scn4b Scnn1g Scyl3 Sdc2 Sdhaf3 Sec14l1 Sec14l3 Sec14l5 Sec22a Sec24c Sec61a2 Sec63 Selenop Selenot Sema4c Sema4f Sema4g Sema5a Senp2 Senp5 Sla Septin11
Septin6 Serf2 Serpine2 Sertad2 Sestd1 Setbp1 Setd1b Sft2d3 Sgcb Sgcd Sh2b3 Sh2d7 Sh3bgr Sh3bgrl2 Sh3glb1 Sh3rf3 Shank2 Shc1 Shisa5 Shprh Sigmar1 Simc1 Siral2 Sirt7 Sit1
Ska2 Skida1 Slain2 Slc10a7 Slc12a9 Slc15a2 Slc16a10 Slc16a14 Slc16a9 Slc19a2 Slc22a23 Slc24a2 Slc25a18 Slc25a21 Slc25a22 Slc25a4 Slc25a45 Slc25a53 Slc2a12 Slc2a13 Slc2a3 Slc2a6 Slc2a8 Slc30a4 Slc30a8
Slc31a2 Slc34a2 Slc35d2 Slc36a1 Slc37a4 Slc38a9 Slc41a2 Slc45a2 Slc4a7 Slc5a9 Slc60a1 Slc66a1 Slc66a2 Slc6a1 Slc6a15 Slc6a6 Slc71a2 Slc7a14 Slc8a2 Slc8b1 Slc9a4 Slc9a9 Slco3a1 Slco4c1 Slco5a1
Slitrk4 Sln Smad2 Smad5 Smap1 Smarcc1 Smim3 Smug1 Smurf2 Smyd4 Snap23 Snap29 Sned1 Snph Snx20 Snx27 Snx30 Snx5 Snx6 Soat2 Socs4 Sorcs1 Sowaha Sox11 Sox6
Spats2l Spcs3 Spef2 Speg Spidr Spin1 Spon2 Sprn Spry4 Spryd4 Sptbn2 Sptbn4 Sptlc2 Srd5a3 Srek1 Srek1ip1 Srgap1 Srgap3 Srrm4 Ss18l1 Sspn St13 St6gal1 St6gal2 St7l
St8sia1 Stab2 Stard13 Stard3nl Stat3 Stim1 Stk24 Stn1 Strbp Strn Stx17 Stx3 Stx6 Stxbp4 Stxbp5 Styx Surf4 Suv39h1 Sv2b Svip Syk Syn2 Syncrip Synj1 Synpo2
Synrg Syt1 Syt11 Syt2 Syt6 Syt7 Sytl4 Tab2 Tada2b Taf4b Taf5 Taf7 Taf9b Tap1 Tasor Tbc1d24 Tbkbp1 Tbx19 Tbxa2r Tcea2 TCP10L2 Tcta Tdrkh Tecpr1 Tecpr2
Tef Tenm1 Tenm2 Polk Tes Tet2 Tet3 Tex261 Tex30 Tex36 Tfap2b Tgds Tgfbr1 Tgfbr3 Tgif2 Thap12 Thap3 Thap6 Thbs1 Thoc2 Thrb Thrsp Thsd4 Thumpd3 Tlcd4
Tln1 Tlnrd1 Tlr5 Tlr7 Tm4sf5 Tm6sf1 Tm6sf2 Tm9sf3 Tma7 Tmc7 Tmed10 Tmed4 Tmed5 Tmem106c Tmem115 Tmem125 Tmem129 Tmem130 Tmem139 Tmem141 Tmem156 Tmem163 Tmem170b Tmem177 Tmem179
Tmem214 Tmem229b Tmem230 Tmem231 Tmem242 Tmem248 Tmem260 Tmem268 Tmem63a Tmem65 Tmie Tmod2 Tmpo Tmppe Tmprss11b Tmprss11f Tmprss2 Tmtc3 Tnfaip8l3 Tnfrsf1b Tnfrsf9 Tnfsf15 Tnrc6a Tnrc6b Tnxb
Tomm70a Tor1aip1 Tor1aip2 Tph2 Tpmt Tpp1 Tprg1l Trabd Traf4 Traf6 Tram1l1 Tram2 Trank1 Trappc1 Treml4 Trhde Trib1 Trib2 Trim13 Trim14 Trim27 Trim33 Trim39 Trim5 Trim66
Trim67 Trim68 Trim71 Trip13 Trmt10a Trmt1l Trp73 Trpm6 Tsc22d2 Tspan2 Tspan31 Tspan5 Tspear Ttc28 Ttc33 Ttll11 Ttll12 Ttll4 Ttpal Tub Tubb3 Tulp4 Tusc3 Tut4 Txnl4b
Tyr Tyw5 Uba6 Ube2e2 Ube2w Ubfd1 Ubox5 Ubqln1 Ubxn10 Ubxn4 Uggt1 Uhrf2 Unc5d Upk1a Upk1b Usp12 Usp13 Usp21 Usp31 Usp44 Usp45 Usp46 Usp47 Usp51 Utrn
Uvrag Vamp3 Vamp4 Vamp7 Vangl2 Vash2 Vav3 Vcpip1 Vgll3 Vgll4 Vipr1 Virma Vma22 Vps13a Vps13c Vps26c Vps36 Vsnl1 Vstm4 Vwa3a Wars1 Wasf3 Washc3 Wasl Wdfy3
Wdr26 Wdr37 Wipf3 Wipi1 Wipi2 Wnk3 Wnt3a Wtap Xk Xkr4 Xkr7 Xkr8 Xrn1 Xylt1 Yaf2 Yap1 Ybx2 Yod1 Ypel2 Ythdf3 Zbtb10 Zbtb14 Zbtb38 Zbtb39 Zbtb40
Zc3h11a Zc3h3 Zc3h6 Zc3h7b Zdhhc3 Zdhhc8 Zdhhc9 Zfp146 Zfp202 Zfp263 Zfp276 Zfp322a Zfp445 Zfp512 Zfp516 Zfp526 Zfp583 Zfp618 Zfp641 Zfp652 Zfp689 Zfp91 Zfyve26 Zkscan2 Zkscan7
Zkscan8 ZNF248 ZNF25 ZNF275 ZNF558 ZNF585A ZNF644 ZNF862 Zpld1 Zscan12 Zscan22 Zswim4 Zswim5
